Pseudohumicola debertoldii: curated Gene Ontology annotations
Source: UniProt-GOA
Evidence codes: EXP inferred from experiment; ISS sequence or structural similarity

superoxide dismutase activity (molecular function, GO:0004784)
- P83684 (Superoxide dismutase [Cu-Zn]): enables, EXP PMID:11390695

cytoplasm (cellular component, GO:0005737)
- P83684: located in, ISS
